Organism: Homo sapiens
Source: Harmonizome dataset DISEASES Text-mining Gene-Disease Association Evidence Scores
Set type: disease
Association: gene-disease associations from automated text-mining of biomedical literature
Measurement: association by text-mining

Genes (64):
- MDM2 (MDM2 proto-oncogene)
- COPS3 (COP9 signalosome subunit 3)
- SPARC (secreted protein acidic and cysteine rich)
- CCNB3 (cyclin B3)
- CDK4 (cyclin dependent kinase 4)
- CD99 (CD99 molecule (Xg blood group))
- CREB3L1 (cAMP responsive element binding protein 3 like 1)
- CYP4V2 (cytochrome P450 family 4 subfamily V member 2)
- EMILIN1 (elastin microfibril interfacer 1)
- BGLAP (bone gamma-carboxyglutamate protein)
- USP6 (ubiquitin specific peptidase 6)
- IBSP (integrin binding sialoprotein)
- DUX4L8 (double homeobox 4 like 8 (pseudogene))
- BCOR (BCL6 corepressor)
- ENO2 (enolase 2)
- ALPG (alkaline phosphatase, germ cell)
- ALPP (alkaline phosphatase, placental)
- ALPL (alkaline phosphatase, biomineralization associated)
- CHMP2A (charged multivesicular body protein 2A)
- DUX4L6 (double homeobox 4 like 6 (pseudogene))
- MDM4 (MDM4 regulator of p53)
- TP53 (tumor protein p53)
- EWSR1 (EWS RNA binding protein 1)
- RECQL4 (RecQ like helicase 4)
- PCNA (proliferating cell nuclear antigen)
- DHFR (dihydrofolate reductase)
- SYP (synaptophysin)
- FLI1 (Fli-1 proto-oncogene, ETS transcription factor)
- RB1 (RB transcriptional corepressor 1)
- AURKA (aurora kinase A)
- PXN (paxillin)
- SPP1 (secreted phosphoprotein 1)
- WDFY2 (WD repeat and FYVE domain containing 2)
- FABP3 (fatty acid binding protein 3)
- CDKN2A (cyclin dependent kinase inhibitor 2A)
- PDLIM7 (PDZ and LIM domain 7)
- SOX9 (SRY-box transcription factor 9)
- EZR (ezrin)
- SCN2A (sodium voltage-gated channel alpha subunit 2)
- LGALS1 (galectin 1)
- CYCS (cytochrome c, somatic)
- FOS (Fos proto-oncogene, AP-1 transcription factor subunit)
- CD163 (CD163 molecule)
- GLI1 (GLI family zinc finger 1)
- GNAS (GNAS complex locus)
- PTPRC (protein tyrosine phosphatase receptor type C)
- IGF2 (insulin like growth factor 2)
- LOX (lysyl oxidase)
- GUSB (glucuronidase beta)
- CTSB (cathepsin B)
- SEBOX (SEBOX homeobox)
- HSP90AA1 (heat shock protein 90 alpha family class A member 1)
- PTHLH (parathyroid hormone like hormone)
- PDGFB (platelet derived growth factor subunit B)
- FUT4 (fucosyltransferase 4)
- CSF3 (colony stimulating factor 3)
- TGFB2 (transforming growth factor beta 2)
- DNMT3B (DNA methyltransferase 3 beta)
- JUN (Jun proto-oncogene, AP-1 transcription factor subunit)
- B3GAT1 (beta-1,3-glucuronyltransferase 1)
- GFAP (glial fibrillary acidic protein)
- WT1 (WT1 transcription factor)
- PROS1 (protein S)
- FRZB (frizzled related protein)

Set: bone osteosarcoma
